# DUX4 (double homeobox 4)

Organism: Homo sapiens
Source: ChEA3 tissue library, osteoblast
Content: genes co-expressed with the factor in samples of this tissue

Co-expressed genes (300):
RNFT1, CLEC4A, RP11-168J18.6, RP11-434D12.1, PIGF, HNRNPKP5, SETD6, RWDD3, SCGB2B2, HIBCH, RP11-592N21.1, MED7, C18orf32, GARIN1B, FGFR1OP2, ASB14, HDHD2, ORMDL1, AC026369.1, PSTK, MTX2, C1orf52, TNNC2, ETFRF1, RP4-614O4.11,
AKTIP, VPS45, RABGGTB, CDNF, PEX3, MED4, UBE2D1, RPS15AP16, NAT1, C1orf54, CALR3, SCOC, RP11-347H15.5, RPL41P2, RP11-366M4.11, FABP5P10, MTCP1, RP3-426I6.2, IL23A, CTD-2583A14.11, INCA1, MISO1, RBM18, ZUP1, C1orf50,
RP11-727F15.14, TIGD7, PFN1P4, RPL17P2, PYURF, TSSK3, RP11-270C12.3, GCSHP5, CTC-493P15.2, DNAJB5P1, XPA, RP11-805L22.2, RP11-434D2.10, RP11-844G16.1, CTD-3236F5.1, SAMD7, RP11-325K19.2, MARCHF5, UQCC6, ZNG1B, RPL24P7, ZFYVE21, CAAP1, ZBED11, ZNF599,
PEX7, TTC19, DLD, OR10A3, HCCS, GORAB, AC125634.1, RPL7P28, PDE6C, RP11-156P1.2, TLCD5, C2orf76, RP11-546B8.5, CTD-2651C21.3, PHOSPHO2, RWDD2A, LMX1A, RP11-108M9.5, BPIFA4P, R3HDML, OGA, IKZF5, HBQ1, SNRNP48, RP11-72K17.2,
CTC-451P13.1, TIGAR, EMC2, ZNF721, C18ORF21, DECR1, TSTD3P, RPSAP14, RPSAP67, HNRNPCP9, RP5-882O7.4, RP11-643G16.3, XXBAC-BPG181M17.5, ANAPC4, ZNG1E, SUMO2P7, ABC7-42391500H16.4, AC079354.6, AC008746.5, RP11-1281K21.1, CDRT15L2, GGNBP2, SATL1, TEFM, C1orf185,
XXYAC-YRM2136_A.2, OLFM3, RP11-603J24.7, RP11-129H15.4, ACTR6, OR7C2, CPA3, RP11-508N22.6, DYNC2LI1, IGFL1, RP11-263C16.2, AC006326.3, RP11-29O13.1, UGT1A10, CKS1BP7, AF013593.1, CH17-260O16.1, RP3-425P12.4, SUMO2P17, POLR3GL, C8orf44, OR10J3, AL772307.1, FRG1CP, RP11-2C24.9,
PGBD3, SUCLA2, RPS3AP47, KCNJ16, U82671.8, TRIM43B, RP11-662I13.1, MRS2, PPWD1, RP11-58A11.2, RPL30P12, NOX1, UCHL3, HSD17B3, NMRK1, FKBP4P6, HNRNPH1P2, MTATP6P9, RP11-716D19.1, RP11-606M12.1, METTL14, IFTAP, RP5-1128N12.2, DCTN6, TAPT1,
LYZL2, DEFB118, RP1-190J20.2, FEM1AP3, RP11-404F10.5, RP11-134L4.2, OR6C64P, RP1-101K10.4, MSANTD1, RP11-521C20.1, RP11-427E4.1, OR4A5, TMEM14A, AC009506.2, TBC1D29P, AC009541.1, RP11-552F3.12, RP11-490K7.1, RP11-48B14.1, AC138623.1, BCRP6, DUXAP3, RP11-507F16.1, TRAPPC2P7, AF228730.5,
DHFRP2, RP11-104D21.2, RP11-191L9.5, RP11-399L7.3, RP11-463J7.3, RP11-488I4.2, RPSAP65, TRBV7-7, AC009892.2, AC079907.1, HMGN2P22, KRT18P43, LOC401913, RBMY1F, RP11-10F11.3, RP11-393B14.2, RP11-812E19.13, ELOCP12, ELOCP6, VN1R65P, CTB-49A3.1, FLT1P1, MED13P1, MTND1P17, OR4A21P,
RHAG, RP11-12N13.2, RP11-368M16.8, RP11-424I3.1, RPL12P5, SOX14, RP11-630H24.3, S1PR4, GOLGA5P1, OR2AK2, CETN1, RP11-515C16.1, UGT2B28, CYP4F44P, CTD-2349B8.1, OSBPL9P4, TRAJ42, TEX13D, OR51A8P, MTCYBP29, ZNF965P, SLITRK2, MTCO3P20, RP11-158I3.1, RBMY1J,
TRAJ16, FAM30B, RP11-229C3.4, LINGO4, RP11-496B10.1, GOLM2P1, AC073476.1, TMPRSS11E, MARK2P5, IGLV6-57, IGHV1-3, UBE2WP1, GUCA2B, RPA2P2, RPL36AP26, ADAM2, MEIG1, ZNF189, GU182352.1, RPS23P6, OR7A15P, RAB28P1, SNX18P23, FRG2IP, OR4C7P,
RP11-3K16.1, RP11-639F1.2, HMX2, AC007969.5, CYSRT1, MSS51, RP11-98P2.1, RLN1, CTD-2396E7.7, LL22NC03-88E1.17, CTD-2014B16.1, RNF19BPY, RP11-358D17.1, EEF1DP4, BCL9P1, RP11-107P7.6, MTCO2P31, ZNF560, SEMG2, AMMECR1LP1, ERCC8, REXO2, SPAG7, KRTAP4-4, RP11-580P21.1
